Organism: Homo sapiens
Source: MSigDB 2026.2.Hs, GO biological process

Members (8):
ITSN1, GHRH, ADCYAP1, GABBR1, GHRHR, SELENOT, GHRL, DRD2

Gene list: GOBP_POSITIVE_REGULATION_OF_GROWTH_HORMONE_SECRETION
positive regulation of growth hormone secretion
Exact source: GO:0060124
